GO term: Holliday junction resolvase complex
Species: Arabidopsis thaliana
Database: Gene Ontology annotations
Description: An endodeoxyribonuclease complex that resolves the 4-way DNA intermediates of a Holliday junction into two separate duplex DNA molecules. Can be branch-migration associated.
Identifier: GO:0048476
Synonyms: resolvasome
Parent terms: is a endodeoxyribonuclease complex
Aspect: cellular component
Evidence codes: IBA biological aspect of ancestor; IEA electronic annotation

Genes annotated directly (4):
- AT5G39770 (Restriction endonuclease, type II-like superfamily protein): part of, IBA; IEA
- EME1A (essential meiotic endonuclease 1A): part of, IEA; IBA
- EME1B (essential meiotic endonuclease 1B): part of, IEA; IBA
- MUS81 (Restriction endonuclease, type II-like superfamily protein): part of, IBA
